Organism: Homo sapiens
Source: Enrichr library Rare Diseases AutoRIF ARCHS4 Predictions
Set type: genes associated with a disease
Resource: https://amp.pharm.mssm.edu/geneshot/

Genes (200):
KIAA0513, APBA1, NYAP1, ASPNAT, APBB1, AGAP2, SLC6A1, ABCA2, GABRA1, LYNX1, ADCY1, CLSTN3, CEND1, TEF, EPB41L1, STMN3, MTURN, OLFM1, CASKIN1, ENO2, SLC6A17, KCNJ4, SYN1, PIANP, SYT11,
IQSEC3, FAM131B, SNCB, ARNT2, PTPN5, NCS1, HPCA, GALNT17, IDS, BRSK2, DLG4, ARHGEF4, SNPH, SPTBN4, NAPB, CAMKK2, RAB3A, SLC12A5, STX1B, MCF2L, BSN, RUNDC3A, AK5, ANK2, CHN1,
PREPL, ADAM11, PKD1, SLC1A2, VAMP2, KCNJ9, RAPGEF4, MAPT, KIF3C, CHD5, RBFOX1, RPH3A, STX1A, HPCAL4, TMEM151B, SULT4A1, ADGRB2, SV2B, GAS7, CNTNAP1, NRGN, SLC8A2, ATP2B2, GABBR1, NRXN2,
RAB6B, GRIN2A, CPNE6, RP5-1187M17.10, SLC17A7, PNMA8B, PEX5L, NDRG2, SLC6A7, CAMK2A, RASGRF1, SRCIN1, RAP1GAP, LGI3, KCNT1, SV2A, TPPP, SYNGR1, KCNA2, CAMK2B, CLIP3, TMEM130, CALM1, STXBP1, GABRD,
SCAMP5, CPLX2, DNM1, NDRG4, GPRC5B, CPLX1, TSPAN7, SYT1, ATP9A, NPTXR, KNDC1, CA11, HCN2, PPP2R2C, NPTX1, CALM3, DNAJC6, ATP2B3, VSNL1, KIF5A, PSD, DLG2, UNC5A, FAM163B, TUBB4A,
GNAO1, PRKAR1B, SNAP25, THRA, PPFIA3, SLC22A17, PRRT2, MAPK8IP1, ADGRL1, LMTK3, NMNAT2, RBFOX3, FAIM2, CELF3, SCN2B, GDI1, NGEF, SYP, PDZD4, KCNC2, MAPRE3, SLC25A23, JPH3, CHRM1, DIRAS1,
APLP1, PACSIN1, ZNF365, NFASC, DIRAS2, TMOD2, SYN2, TMEM59L, CAMK2N1, SNAP91, KCNS1, MAPK8IP2, KCNQ2, BRSK1, AGAP1, B3GAT1, CABP1, YWHAG, MAST1, FBXL16, SCN2A, SPTAN1, SEPTIN3, MAP3K10, GRIN1,
CADM3, PPFIA4, UNC13A, YWHAH, MAP1A, RIMS3, PAQR6, KIF1A, LONRF2, CCK, CDK5R2, PHYHIP, DOCK3, NCDN, PCDHGC5, SEPTIN5, KCNC1, JPH4, KCNH3, SEPTIN4, DLGAP1, KIF1B, ATP1A3, PHF24, ATP6V0A1

Gene set: Ohtahara syndrome
